Organism: Homo sapiens
Source: Harmonizome dataset InterPro Predicted Protein Domain Annotations
Set type: protein domain
Association: protein-protein domain associations by sequence similarity to domain signatures
Measurement: association by computational motif search

Genes (14):
DYNC1H1 DNAH10 DNAH12 DNAH1 DNAH7 DNHD1 DNAH5 DNAH11 DNAH9 DNAH8 DNAH3 DNAH2 DYNC2H1 DNAH6

Gene set: Dynein heavy chain, domain-2
Link: https://www.ebi.ac.uk/interpro/entry/IPR013602
